# fatty acid elongation

Organism: Canis lupus familiaris
Source: Gene Ontology annotations
Aspect: biological process
Evidence codes: IBA biological aspect of ancestor; IEA electronic annotation; ISS sequence or structural similarity

The elongation of a fatty acid chain by the sequential addition of two-carbon units.

Genes annotated directly (5):
- ABCD1 (ATP binding cassette subfamily D member 1): involved in, IEA
- HACD1 (3-hydroxyacyl-CoA dehydratase 1): involved in, IBA; IEA; ISS
- HACD2 (3-hydroxyacyl-CoA dehydratase 2): involved in, IBA; IEA
- HACD3 (3-hydroxyacyl-CoA dehydratase 3): involved in, IBA; IEA
- HACD4 (3-hydroxyacyl-CoA dehydratase 4): involved in, IBA; IEA

Further genes annotated to more specific terms (7):
- ELOVL5 (ELOVL fatty acid elongase 5)
- ELOVL6 (ELOVL fatty acid elongase 6)
- ELOVL2 (ELOVL fatty acid elongase 2)
- ELOVL1 (ELOVL fatty acid elongase 1)
- ELOVL7 (ELOVL fatty acid elongase 7)
- ELOVL3 (ELOVL fatty acid elongase 3)
- ELOVL4 (ELOVL fatty acid elongase 4)

Identifier: GO:0030497
Parent terms: is a fatty acid biosynthetic process
Child terms with annotated genes: fatty acid elongation, saturated fatty acid (7); fatty acid elongation, unsaturated fatty acid (7)
